Organism: Mus musculus
Source: CellMarker 2.0
Tissue: Lung
Condition: HPV-driven malignancy

Marker genes (1):
- Ly6c1 (lymphocyte antigen 6 family member C1): experiment (PMID 30770349)

Cell type: Monocyte, Lung, HPV-driven malignancy
Cell Ontology: CL:0000576
Papers: ATR inhibition potentiates the radiation induced inflammatory tumor microenvironment. Clinical cancer research : an official journal of the American Association for 2019 (PMID 30770349)
